Organism: Escherichia coli K-12
Source: Gene Ontology annotations
Aspect: cellular component
Evidence codes: IBA biological aspect of ancestor; IDA direct assay; IPI physical interaction

Genes annotated directly (17):
- exbB (Ton complex subunit ExbB): part of, IDA PMID:24657092; IDA PMID:27654919
- exbD (Ton complex subunit ExbD): part of, IDA PMID:24657092; IDA PMID:27654919
- ftsE (cell division protein FtsE): part of, IPI PMID:10048040
- ftsH (ATP-dependent zinc metalloprotease FtsH): part of, IPI PMID:15037243
- ftsX (cell division protein FtsX): part of, IPI PMID:10048040
- hflC (regulator of FtsH protease): part of, IPI PMID:15037243; IBA
- hflK (regulator of FtsH protease): part of, IPI PMID:15037243
- lolC: part of, IDA PMID:10783239; IBA
- lolD (lipoprotein release complex - ATP binding subunit): part of, IDA PMID:10783239
- lolE: part of, IDA PMID:10783239; IBA
- rseC (regulatory protein RseC): part of, IDA PMID:35344189
- rsxA (SoxR): part of, IDA PMID:35344189
- rsxB (SoxR): part of, IDA PMID:35344189
- rsxC (SoxR): part of, IDA PMID:35344189
- rsxD (SoxR): part of, IDA PMID:35344189
- rsxG (SoxR): part of, IDA PMID:35344189
- tonB (Ton complex subunit TonB): part of, IDA PMID:25802296; IBA

Further genes annotated to more specific terms (196):
afuC, alsA, alsB, alsC, araF, araG, araH, argT, artI, artJ, artM, artP, artQ, btuC, btuD, btuF, ccmA, ccmB, ccmC, ccmD, ccmE, crr, cydC, cydD, cysA,
cysP, cysU, cysW, ddpA, ddpB, ddpC, ddpD, ddpF, dppA, dppB, dppC, dppD, dppF, emrE, fecB, fecC, fecD, fecE, fepB, fepC, fepD, fepG, fetA, fetB, fhuB,
fhuC, fhuD, glnH, glnP, glnQ, gltI, gltJ, gltK, gltL, gsiA, gsiB, gsiC, gsiD, hisJ, hisM, hisP, hisQ, livF, livG, livH, livJ, livK, livM, lptB, lptF,
lptG, lsrA, lsrB, lsrC, lsrD, malE, malF, malG, malK, metI, metN, metQ, mglA, mglB, mglC, mlaE, modA, modB, modC, modF, motA, motB, mppA, msbA, narG,
narH, narI, nikA, nikB, nikC, nikD, nikE, oppA, oppB, oppC, oppD, oppF, osmF, phnD, potA, potB, potC, potF, potG, potH, potI, proV, proW, proX, pstA,
pstB, pstC, pstS, rbsA, rbsB, rbsC, sapA, sapB, sapC, sapD, sapF, sbp, ssuA, ssuB, ssuC, tatA, tatB, tatC, tatE, tauA, tauB, tauC, tcyJ, tcyL, tcyN,
thiB, thiP, thiQ, ugpA, ugpB, ugpC, ugpE, xylF, xylG, xylH, yadH, ybhF, ybhR, ybhS, ycjN, ycjO, ycjP, ydcS, ydcT, ydcU, ydcV, yehW, yehX, yehY, yejA,
yejB, yejE, yejF, ygiS, yhdX, yhdY, yhdZ, yjfF, ynjB, ynjC, ynjD, yojI, yphD, yphE, yphF, ytfQ, ytfR, ytfT, znuA, znuB, znuC

GO term: plasma membrane protein complex
Any protein complex that is part of the plasma membrane.
Identifier: GO:0098797
Parent terms: is a membrane protein complex; part of plasma membrane
Child terms with annotated genes: TAT protein transport complex (4); ATP-binding cassette (ABC) transporter complex (189); NarGHI complex (3); bacterial-type flagellum stator complex (2); EmrE multidrug transporter complex (1)
